# HSFX1 (heat shock transcription factor family, X-linked 1)

Organism: Homo sapiens
Source: ChEA3 tissue library, colon
Content: genes co-expressed with the factor in samples of this tissue

Co-expressed genes (300):
UBFD1, MAPRE1, AC112497.1, TGM1, AOC2, SNRNP200, AC004985.12, MAFG, GTF3C4, PTBP1, SETD1A, BCL9L, UBE2O, KHSRP, PRPS1P2, YWHAG, HSP90AB1, NKRF, QSOX2, TRIM28, MDC1, GPR75, DRC2, MSTO2P, FBXO41,
PRPF8, STIP1, ZNF142, RAD21, USP39, DNAAF5, BCORL1, CNTF, UBQLN2, SRRT, SNAPC4, POM121C, ZBTB12, OVGP1, TCAP, MAGEA2, UCP3, U2AF2, TCEA1P4, HCFC1, CILP2, ZKSCAN4, TMEM81, CHRNA10, MAGEA3,
GTF3C1, CRKL, RPA1, SRP68, SSRP1, SOCS5P4, DIRAS1, RAC3, AC068134.10, TWNK, YRDC, TMEM201, PLD6, PABIR2, RAD23B, PTDSS2, MAML1, ADNP, NALF2, PHF13, SRRM5, PPAN-P2RY11, LSM14A, USP32P3, KHDRBS1,
PHF8, PIP4K2B, PRRC2A, SMG8, POLG2, TSSK5P, NAT10, RANP4, SNRPB, SF1, ATP6V1E2, NUP188, STK35, CNOT3, VBP1, TAF4, PRRC2B, ANP32A, YBX1, LRFN1, POM121, KPNA2, HS6ST2, ASIC1, ANKRD11,
TPX2, ALYREF, RBM4, MED26, LRRC39, HOXC9, GSK3A, MIEF1, KYAT1, GUCA1B, FAM168B, TRIM74, HNRNPA0, ASB1, POMGNT2, SLC35F3, DIAPH1, RTN3, RP13-685P2.7, RNPS1, XAB2, NRDC, UTP4, CTD-2008P7.6, SENP3-EIF4A1,
MCM2, CSNK2A2, MRPL45, DHX34, ZDHHC8, AC026954.6, STRN4, HSD17B1P1, HNRNPA3, NUDT5, GANAB, SPINDOC, TEKTIP1, LRIT3, ELAVL1, HSF2, MRGBP, RAI1, ADNP2, PPRC1, RP4-713B5.2, STMN3, BAG6, WDCP, GEMIN4,
ANKRD13B, ELFN2, ZNF384, FUBP3, CCT7, RP11-216M21.4, FTSJ3, CT45A11P, SRSF2, TFDP1, EID2, ERCC6L, MRFAP1, TMEFF1, HNRNPD, AC090945.1, CHAMP1, CTU2, RUMY4, CARM1, LDHB, NME1-NME2, TCF3, DHX9, TMEM240,
YTHDF1, BICD2, RP11-216L13.21, TYMS, BYSL, CBX1, DPY19L2P5, PABPC4, ASPNAT, ZIC2, CDK5R1, SETP17, ATIC, PGAM1, HMGXB3, PLAC8L1, ARHGAP39, EIF4HP2, CTD-2010I16.1, UBQLN1, INPP5E, WASF1, CDCA5, ENTR1, MKI67,
SF3A1, ILF3, RP11-927P21.7, TOP1MT, KPNA3, EIF4G1, RP11-287D1.3, NOC2L, AC012358.4, PCNX3, TERT, PKMP3, DDN, ZBTB2, CHTF8, KIF18B, HNRNPM, GPR3, FOXD1, TUBGCP3, ZBTB5, SS18L1, CSTF2, WNT10B, PRRT4,
EIF3H, USP5, PLK1, FGFRL1, FOXD4L1, PSMD3, TICRR, ANAPC2, FRAS1, QSER1, RP4-816N1.8, DUSP7, CHD5, RBM10, RP1-228P16.1, AC004383.3, POLR3G, FASN, E2F3, TENT4A, DIDO1, RBM14, LDB1, PARP2, CBARP,
ADAM11, PPP3R1, DXO, DNMT1, TACC3, DPH2, DCAF7, TBCD, ZCCHC3, DBIL5P, NACC1, GCSH, MLLT1, EDC4, ATXN7L2, MAGEB17, SOX12, YWHAQ, UNC5A, FBXO10, FTSJ1, KCNJ12, BOP1, HPRT1, TSEN34,
CRAMP1, AAR2, WIZ, RP11-1167A19.6, SLC4A2, NOP2, LTB4R2, HMGA1, CACNA1B, UTP18, METRN, CDR2, SF3B2, CCT8, POLD1, GMEB2, ZC3H18, SUV39H1, GABRQ, CAD, PAICS, SMARCD1, RP11-723O4.3, MAGEE1, FOXK2
